Disease: sinoatrial node disease
Species: Mus musculus
Database: Alliance of Genome Resources disease annotations
Description: A heart conduction disease that is characterized by dysfunction of the impulse-generating (pacemaker) tissue located in the right atrium of the heart which generates normal sinus rhythm.
Identifier: DOID:0050824
Synonyms: SA node; sinoatrial node disorder; sinuatrial node
Parent terms: is a heart conduction disease; is a muscle tissue disease
Child terms with annotated genes: sick sinus syndrome (8)
Evidence codes: IEA electronic annotation; TAS traceable author statement

Associated genes (2):
- Trpm7 (transient receptor potential cation channel, subfamily M, member 7): implicated via orthology, IEA based on trpm7 (Dre)
- Ank2 (ankyrin 2, brain): implicated, TAS (Ank2<tm1Bnt>) PMID:20525877

Further genes annotated to more specific terms (7):
- Agt (angiotensinogen)
- Cacna1d (calcium channel, voltage-dependent, L type, alpha 1D subunit)
- Gnb2 (guanine nucleotide binding protein (G protein), beta 2)
- Hcn1 (hyperpolarization activated cyclic nucleotide gated potassium channel 1)
- Hcn4 (hyperpolarization-activated, cyclic nucleotide-gated K+ 4)
- Myh6 (myosin, heavy polypeptide 6, cardiac muscle, alpha)
- Scn5a (sodium channel, voltage-gated, type V, alpha)
